# regulation of translational fidelity

Organism: Caenorhabditis elegans
Source: Gene Ontology annotations
Aspect: biological process
Evidence codes: IBA biological aspect of ancestor; IEA electronic annotation

Any process that modulates the ability of the translational apparatus to interpret the genetic code.

Genes annotated directly (3):
- dnj-11 (DnaJ homolog subfamily C member 2): involved in, IEA
- Y48C3A.18 (Threonylcarbamoyl-AMP synthase): involved in, IBA
- Y66D12A.7 (Glutamyl-tRNA(Gln) amidotransferase subunit C, mitochondrial): involved in, IEA

Further genes annotated to more specific terms (8):
- glp-4 (Valine--tRNA ligase)
- aars-1 (Alanine--tRNA ligase, mitochondrial)
- aars-2 (Alanine--tRNA ligase, cytoplasmic)
- iars-2 (isoleucine--tRNA ligase)
- iars-1 (Isoleucine--tRNA ligase, cytoplasmic)
- vars-1 (valine--tRNA ligase)
- pqn-68 (D-aminoacyl-tRNA deacylase)
- lars-1 (Leucine--tRNA ligase)

Identifier: GO:0006450
Synonyms: regulation of translational accuracy
Parent terms: is a regulation of biological quality
Child terms with annotated genes: aminoacyl-tRNA metabolism involved in translational fidelity (8)
